# positive regulation of intracellular signal transduction

Organism: Homo sapiens
Source: Harmonizome dataset GO Biological Process Annotations 2015
Set type: biological process

Any process that activates or increases the frequency, rate or extent of intracellular signal transduction. (Gene Ontology, GO_1902533)

Genes (768):
CAMK2D, LPAR2, MAP4K2, FBH1, PDGFRA, MAP2K1, HAX1, IFNG, REL, HTR2B, IL6R, ARRB2, RBCK1, S100B, DSTYK, NOX4, EDN3, IGF1, CLCF1, JAK2, FCER1A, EGF, PPM1A, LURAP1, CD28,
OPRM1, LAMTOR5, UBA52, FZD5, UBE2N, SEMA4D, PLK2, MAGI3, EDA, COPS8, ABL2, PTK2, PIK3AP1, RIPK2, SAA1, LPAR1, RHOA, PLEKHG5, AXL, TRIM15, MAP3K9, TRAT1, DDRGK1, LEP, PTPRJ,
TNFRSF1A, ADCYAP1, MAP2K3, BIRC7, MAP3K13, CTNNB1, PIM2, GNAI2, GCG, C1QBP, RYK, FAM110C, CDH2, PLA2G1B, MYDGF, RRAGB, STEAP3, TPD52L1, FRS2, CSF2, CDK1, CCN2, ERBB3, FZD4, PDGFRB,
CHI3L1, MIB2, CRLF1, TBX1, ANKRD1, ERCC6, CFLAR, NLRP12, MAP3K10, TIMP2, PXN, TBK1, EFNA1, CXCR4, SASH1, TRAF3IP2, PTGS2, SOS1, SELP, IGFBP5, CD40, UBD, IQGAP3, HCST, P2RX5,
EDAR, S1PR2, BAG4, TERF2IP, KLB, THPO, NDFIP2, CD44, SCIMP, MAP3K15, ADIPOQ, TP53, PSEN1, SPOP, NEDD4, RPS27A, OSBPL8, STK3, PELI1, TAB1, TP73, LAMTOR1, PRR5L, SECTM1, APOL3,
ARL6IP5, MAP2K5, FGF1, SERPINA12, WWC1, ADA, BMP4, LRRK2, ARRB1, FGF19, MTDH, HPX, GLIPR2, CARD11, HMOX1, SEPTIN4, TRADD, MC1R, CDON, FGF9, DUSP15, S100A12, SLC38A9, NODAL, FLT4,
CANT1, MYORG, HIPK2, LYN, SOD1, CDK10, TFF2, TGFB3, SIAH1, DHX58, RAPGEF1, RAD9A, EREG, EIF2AK3, RAP1B, BRAF, GRM1, EDN1, IL20RA, FGF2, MAVS, IGFBP4, PIK3R5, MAPK1, EEF1E1,
TNIK, UBE3A, LIF, HGF, MAP3K2, EPGN, FYN, SHOC2, RELN, GPX1, LPAR3, FGR, SHISA5, CRLF3, NEK10, NDFIP1, BCAP31, DNAJC27, NDRG4, TSPAN6, GRM5, GADD45B, LMCD1, MSX1, MYOC,
GPRC5B, PRKCZ, MAP2K6, GHRL, MAP2K2, ZDHHC13, APOA1, DRD2, ALOX15, PDE6G, MAP2K4, CHD5, ITGB1, C5, TRIM25, VAPA, TREM2, TEK, NTF3, GHR, VANGL2, PAK1, PPARD, SPRED2, ADRA2C,
SBK2, CD8A, MDFI, CDC42, F3, NRAS, TENM1, MOS, XDH, C5AR2, MIER1, WNT7A, GPR37L1, FLNA, TRIM13, ALK, PROK2, ICAM1, IRAK4, CAV2, NHERF1, ANKRD6, CDK5RAP3, FGF10, IL21,
IL1A, NUP62, PTPN11, CTF1, KSR1, HAP1, PPP5C, TAB2, PDE6H, CSPG4, MMD2, PYCARD, TNFRSF10B, TLR3, C1QTNF12, CSK, KL, CCR1, L1CAM, HMGCR, MLST8, LITAF, PDE5A, TNFSF14, MAP3K20,
RRAGA, NENF, TMEM9B, MTOR, CXCL11, RAF1, PLEKHF1, ADRB2, PDGFA, PTGIR, EPHA4, TCF7L2, CSF1R, PLXNB1, FZD7, SSTR4, F10, CRHR2, PRKD1, DNM1L, ANGPT1, TGFA, FGF20, DDX5, IL13,
ECM1, F2, IGF2, GIP, CXCL9, CXXC5, RPTOR, FGG, F2RL1, SRC, ITGA1, GSDME, EZH2, SEMA7A, ADRA2A, ITGAL, IKBKB, ZAP70, MAP4K1, FBXW7, DDX60, EPO, TAOK3, COL3A1, S100A13,
FGFR4, DAB2IP, KDR, MAP3K4, ADRA2B, HACD3, IL1B, AGT, LTBR, KIT, RC3H1, TLR9, IFNA2, CSF3, MIF, PLA2G2A, RIPK3, IL3, PINK1, MAP3K1, LAMTOR4, DAB2, MYD88, IL6ST, MADD,
BANK1, GAREM1, PRKCB, P2RX3, BUB1, AKAP6, RASGRP1, PLA2G6, BAD, NEUROD2, STRA6, USP17L2, CCR7, MAP3K8, PKD2, ADORA2B, AJUBA, TRAF6, PRKN, TLR2, VEGFA, MEF2C, NACC2, CARD10, HIC1,
MST1R, INSR, ZP3, RASGRP4, THBS1, IGFBP3, FGF21, PRKAA1, NCK1, PRKD2, IL1RN, SLC9A1, RAC1, ADORA3, NPNT, F2R, SKIL, GATA3, C1QTNF1, NOD1, MAP2K7, MAPK8IP3, GADD45G, ABL1, TNFSF15,
NOTCH1, CD27, IFNL1, MAP3K3, PRL, BMP2, NTRK1, IRAK2, GAB1, IRAK1, NTRK2, CHP2, FGF4, INS, SHARPIN, CAVIN3, CRIPTO, KITLG, CD74, ITPKB, CCL21, MAP3K19, MAS1, SYK, CCDC22,
RRAGD, PDGFB, TNFRSF10A, IKBKE, DDIT3, ISL1, MT3, CASP8, PLCG1, SFPQ, PIK3CG, TRIP6, NOD2, TSPYL5, RIPK1, PELI2, FGFR3, IL12A, BCL2, SEMA4C, ANKRD17, ADAM8, KRAS, LGALS1, TNFRSF11A,
GOLPH3, GPR183, FZD8, DIXDC1, C1QTNF2, SOX9, MAP3K12, NLGN1, FZD10, CARD14, S100A7, SPHK1, PIAS4, GPER1, MAP3K11, TRIM5, CXCL10, GOLT1B, DGKI, TNFRSF19, KIDINS220, ITGB1BP1, MDFIC, ATM, TFG,
TGFB1, GJA1, NKX3-1, ZNF622, PAK3, CCL3, UBB, GCNT2, CNTF, PLA2R1, ABCA7, EDNRA, GREM1, IL5, SLC20A1, LAMTOR3, TGFBR1, GPR55, MAPKAPK5, HES1, ZDHHC17, CRK, PF4, RAP1A, ERBB2,
RC3H2, MAPK11, CCL5, ZNF385A, TRAF4, P2RX2, MAP3K7, NOS1AP, SORBS3, ARHGAP8, RELA, EPHA8, DUSP22, BCL10, PTPN6, MAP4K5, HRAS, STK25, PRR5, BCL2L11, PRKCA, LRRK1, CCL19, RAPGEF2, FKBP1A,
FASLG, LCK, RICTOR, C18orf32, NRP1, ATR, AXIN1, FADD, AKAP5, MID1, RASGEF1A, DUSP19, HDAC3, FLT3, EIF2AK2, EI24, TRIM22, ERP29, SPAG9, PDCD10, PROK1, GRM4, BAX, IL19, ATP6AP1,
SPRED1, RHEB, GADD45A, BCLAF1, ALOX12B, IL10, SEMA5A, F7, IL23R, SERINC3, CASP10, P2RX7, TRIM38, CRKL, FGF18, SOS2, WNT7B, ADRA1B, ECT2, SPRY2, DAXX, FIS1, HES5, CD81, SERPINF2,
IL23A, MAGED1, PIK3CB, MAPK10, HEXIM1, BRD4, FLCN, IL31RA, CD24, GAS6, DIRAS2, BMPER, FLT1, TGM2, LAMTOR2, MEIS3, CYP1B1, MALT1, TICAM1, WNT11, NRG1, TRAF5, NOTCH2, ADRB3, HPSE,
CD36, TIRAP, C5AR1, DVL2, FPR1, SLC35B2, PLCB1, IL26, UNC5B, IL6, LTF, IL4, ADRA1A, SOX11, BIRC3, BST2, ACKR3, FGFR1, OSM, PRKCE, LHCGR, MAP3K21, IRF3, P2RY1, YWHAB,
IL18R1, HTR2C, PMAIP1, CD4, MUC20, BCL2L1, PLA2G5, S100A4, ADORA1, ABRA, CLEC6A, FGA, MINK1, ILK, ELANE, PLCE1, MET, EEF1D, RARA, GPR37, ZFP91, WLS, TRAF7, HTT, TRIM8,
CSF1, RACK1, SHC2, MCL1, FGB, TLR6, CAV1, TNF, CC2D1A, HBEGF, SDCBP, ADRB1, DVL3, SOX2, TXN, MAP3K6, IL24, PLAGL2, CBL, IL20, MAPKAPK3, TRAF2, CASP1, MAPK8IP2, IL15,
NEK6, MUL1, HTR6, RNF31, S100A8, MAPK3, AKR1C3, CCNQ, FGFR2, TRIM32, CIB1, EDA2R, MID2, S100A9, ALS2, PELI3, ADAM9, WNT5A, NEK1, UNC5CL, BID, FFAR4, TLR4, CDH13, IL18,
ERBB4, IL11, PTK2B, RASGRF1, GH1, CAT, TNIP2, TNFSF11, TAOK1, ADGRG1, ZEB2, ADIPOR1, TAOK2, EGFR, UBC, CD3E, NGF, ITSN1, HTR2A, TLR7, NTRK3, CHUK, PARK7, PIK3R6, ARL2BP,
GNG3, P2RX4, TRIM62, IL12B, IGF1R, ATP2C1, SLC44A2, TNFSF10, CARTPT, WNT16, KISS1R, IL2, MAPKAPK2, AKAP12, DBNL, TMED4, NOX1, RRAGC, DRD4, BMF, DCC, BIRC2, SHC1, NRK, TMEM101,
FGF23, DIRAS1, MAP3K14, TAB3, MAP3K5, PRKRA, MAPK14, LGALS9, IKBKG, TGFB2, AKR1C2, CTH, CARD9, AVPI1, CYSLTR2, RHOC, RASD2, PKN1

Link: http://amigo.geneontology.org/amigo/term/GO:1902533
